Gene set: HERC5
Species: Homo sapiens
Database: Enrichr library huMAP
Set type: proteins that physically interact with the named protein or belong to its complex
Resource: http://proteincomplexes.org/

Genes (21):
GNL3, NOP16, RPS5, LARP1, LYAR, FTSJ3, MYBBP1A, NOP56, RPL36A, MRTO4, STAU2, RPL26, DDX24, DHX30, CCDC137, IMP3, GTPBP4, DDX27, RBM28, DDX21, ZNF771
